GO term: morphogenesis of a branching epithelium
Species: Rattus norvegicus
Database: Gene Ontology annotations
Description: The process in which the anatomical structures of a branched epithelium are generated and organized.
Identifier: GO:0061138
Parent terms: is a morphogenesis of a branching structure; is a morphogenesis of an epithelium
Child terms with annotated genes: branching morphogenesis of an epithelial tube (171); branching involved in prostate gland morphogenesis (13); branching involved in salivary gland morphogenesis (20); dichotomous subdivision of an epithelial terminal unit (11); lateral sprouting from an epithelium (9); branch elongation of an epithelium (19); branching involved in labyrinthine layer morphogenesis (14); branching involved in pancreas morphogenesis (1)
Aspect: biological process
Evidence codes: IEA electronic annotation; ISO sequence orthology; ISS sequence or structural similarity

Genes annotated directly (4):
- Btbd7 (BTB domain containing 7): involved in, IEA
- Sox8 (SRY-box transcription factor 8): acts upstream of or within, ISO | involved in, ISS
- Sox9 (SRY-box transcription factor 9): acts upstream of or within, ISO | involved in, ISS
- Sox10 (SRY-box transcription factor 10): acts upstream of or within, ISO

Further genes annotated to more specific terms (200):
Flt1, Fgf10, Eng, Hoxd13, Msx2, Csf1, Dlg5, Gpc3, Med1, Smad4, Sema5a, Rasip1, Tmem59l, Ctnnb1, Sema3c, Notch4, Sema3a, Hoxa11, Tbx2, Hoxa13, Ptch1, Ihh, Socs3, Mks1, Cd44,
Tmem67, Hs3st3a1, Ctsz, Sfrp1, Dicer1, Myc, Pitx2, Fzd5, Hoxd11, Pbx1, Pkhd1, Tnc, Plxnd1, Bmp4, Rbm15, Ppp1ca, Adamts16, Adm, Fgf7, Nfatc1, Pspn, Nfatc4, Fgfr1, Vegfa, Hnf1b,
Src, Fat4, Gna13, Pml, Col4a1, Vangl2, Met, Csmd1, Acvr1, Kdr, Pxn, Pgf, Nrp1, Gdf7, Nrarp, Spry2, Npnt, Lama1, Esrp1, Hs3st3b1, Ilk, Btrc, Tgfbr2, Egf, Ednra,
Wnt9b, Rspo2, Tbx20, Foxd1, Mgp, Gdf2, Llgl2, Tmed2, Gli3, Mir16-2, Rspo3, Edn1, St14, Ncoa3, Epha2, Esrp2, Lhx1, Fem1b, Rdh10, Pax2, Bmp2, Mycn, Wt1, Greb1l, Tie1,
Pak1, Gzf1, Six1, Ccl11, Notch1, Foxa1, Dll4, Dag1, Bcl2, Timeless, Ahr, Tcf21, Tgm2, Srf, Foxf1, Clic4, Nkx3-1, Mir15b, Hoxa5, Ctsh, Mmp14, Gcm1, Nkx2-1, Dspp, Foxa2,
Nfatc3, Foxc2, Ext1, Igf1, Tbx3, Prox1, Areg, Cited1, Fgfr2, Wnt6, Ctnnbip1, Shh, Tp63, Agt, Wnt1, Spry1, B4galt1, Tek, Kras, Slit2, Grb2, Sema3e, Nog, Fgf2, Pgr,
Dchs1, Kdm5b, Phb2, Lama5, Dchs2, Hhip, Tfap2c, Grhl2, Vdr, Fgf1, Ddr1, Etv4, Hmga2, Cxcl12, Tmtc3, Fgf8, Casr, Wnt4, Gli2, Plxna1, Pdgfb, Eya1, Ar, Esr1, Gbx2,
Pax8, Hoxb13, Spint2, Yap1, Tgfb1, Dlg1, Stk4, Hhex, Frs2, Il6, Celsr1, Lrp5, Sall1, Lrp6, Gdnf, Lef1, Il10, Cxcr4, Slc12a2, Bmp7, Pkd1, Wnt5a, Spint1, Sox2, Sfrp2
